# GTPase-dependent fusogenic activity

Organism: Xenopus laevis
Source: Gene Ontology annotations
Aspect: molecular function
Evidence codes: ISS sequence or structural similarity

A GTPase activity that mediates the joining of two lipid bilayers to form a single membrane.

Genes annotated directly (1):
- atl2.L (atlastin GTPase 2 L homeolog): enables, ISS

Identifier: GO:0140523
Synonyms: membrane fusion GTPase activity
Parent terms: is a GTPase activity; is a fusogenic activity
